microRNA set: deoxyribonuclease II activity (GO:0004531)
Species: Mus musculus
Database: miEAA, GO Annotations indirect mature

microRNAs (27):
- mmu-miR-10a-5p
- mmu-miR-10b-5p
- mmu-miR-1195
- mmu-miR-1199-5p
- mmu-miR-139-5p
- mmu-miR-1946a
- mmu-miR-1946b
- mmu-miR-298-5p
- mmu-miR-3082-5p
- mmu-miR-3089-5p
- mmu-miR-339-5p
- mmu-miR-34a-5p
- mmu-miR-34b-5p
- mmu-miR-34c-5p
- mmu-miR-449a-5p
- mmu-miR-449b
- mmu-miR-449c-5p
- mmu-miR-511-5p
- mmu-miR-5135
- mmu-miR-532-5p
- mmu-miR-546
- mmu-miR-665-3p
- mmu-miR-690
- mmu-miR-706
- mmu-miR-709
- mmu-miR-759
- mmu-miR-804
